LINC00595
Homo sapiens, Enrichr library lncHUB lncRNA Co-Expression

Set type: genes whose expression correlates most with the named gene across public RNA-seq samples
Resource: https://amp.pharm.mssm.edu/lnchub/

Genes (100):
- CDK5R2 (cyclin dependent kinase 5 regulatory subunit 2)
- SLC7A14 (solute carrier family 7 member 14)
- TCEAL7 (transcription elongation factor A like 7)
- TMIE (transmembrane inner ear)
- RIMBP2 (RIMS binding protein 2)
- DGKK (diacylglycerol kinase kappa)
- SYP (synaptophysin)
- SCG5 (secretogranin V)
- UCHL1 (ubiquitin C-terminal hydrolase L1)
- BSCL2 (BSCL2 lipid droplet biogenesis associated, seipin)
- NYAP1 (neuronal tyrosine phosphorylated phosphoinositide-3-kinase adaptor 1)
- CAMK2B (calcium/calmodulin dependent protein kinase II beta)
- KCNQ2 (potassium voltage-gated channel subfamily Q member 2)
- MAPRE3 (microtubule associated protein RP/EB family member 3)
- TH (tyrosine hydroxylase)
- HNRNPUL2-BSCL2 (HNRNPUL2-BSCL2 readthrough (NMD candidate))
- SLC6A2 (solute carrier family 6 member 2)
- GPRASP2 (G protein-coupled receptor associated sorting protein 2)
- DISP2 (dispatched RND transporter family member 2)
- MAB21L1 (mab-21 like 1)
- JPH4 (junctophilin 4)
- TERF2IP (TERF2 interacting protein)
- CELF3 (CUGBP Elav-like family member 3)
- DBH (dopamine beta-hydroxylase)
- TLX2 (T cell leukemia homeobox 2)
- DRD2 (dopamine receptor D2)
- SLC22A17 (solute carrier family 22 member 17)
- PHOX2B (paired like homeobox 2B)
- TMOD1 (tropomodulin 1)
- NAP1L5 (nucleosome assembly protein 1 like 5)
- SCG2 (secretogranin II)
- TCEAL5 (transcription elongation factor A like 5)
- EEF1A2 (eukaryotic translation elongation factor 1 alpha 2)
- CELF6 (CUGBP Elav-like family member 6)
- ZNF540 (zinc finger protein 540)
- RUNDC3A (RUN domain containing 3A)
- GPRASP1 (G protein-coupled receptor associated sorting protein 1)
- PTPRN (protein tyrosine phosphatase receptor type N)
- ST8SIA3 (ST8 alpha-N-acetyl-neuraminide alpha-2,8-sialyltransferase 3)
- APLP1 (amyloid beta precursor like protein 1)
- QDPR (quinoid dihydropteridine reductase)
- RIPPLY2 (ripply transcriptional repressor 2)
- SHF (Src homology 2 domain containing F)
- REEP2 (receptor accessory protein 2)
- MAP6 (microtubule associated protein 6)
- DMRTC1 (DMRT like family C1)
- DYNC1I1 (dynein cytoplasmic 1 intermediate chain 1)
- CAMK2N2 (calcium/calmodulin dependent protein kinase II inhibitor 2)
- CCDC184 (coiled-coil domain containing 184)
- BEGAIN (brain enriched guanylate kinase associated)
- DMRTC1B (DMRT like family C1B)
- CYB561 (cytochrome b561)
- TCEAL6 (transcription elongation factor A like 6)
- AKAIN1 (A-kinase anchor inhibitor 1)
- UNC80 (unc-80 subunit of NALCN channel complex)
- CHRNB4 (cholinergic receptor nicotinic beta 4 subunit)
- SYT4 (synaptotagmin 4)
- PAK3 (p21 (RAC1) activated kinase 3)
- NLRP1 (NLR family pyrin domain containing 1)
- FAIM2 (Fas apoptotic inhibitory molecule 2)
- BEX1 (brain expressed X-linked 1)
- TSTD2 (thiosulfate sulfurtransferase like domain containing 2)
- SV2A (synaptic vesicle glycoprotein 2A)
- PSD (pleckstrin and Sec7 domain containing)
- NDRG4 (NDRG family member 4)
- RAB3C (RAB3C, member RAS oncogene family)
- UNC5A (unc-5 netrin receptor A)
- HAND2 (heart and neural crest derivatives expressed 2)
- SLC8A2 (solute carrier family 8 member A2)
- DUSP26 (dual specificity phosphatase 26)
- YPEL4 (yippee like 4)
- DDC (dopa decarboxylase)
- CHGA (chromogranin A)
- STMN2 (stathmin 2)
- CHRNB2 (cholinergic receptor nicotinic beta 2 subunit)
- EML5 (EMAP like 5)
- SCN3B (sodium voltage-gated channel beta subunit 3)
- ATP1A3 (ATPase Na+/K+ transporting subunit alpha 3)
- NEUROD4 (neuronal differentiation 4)
- TTC8 (tetratricopeptide repeat domain 8)
- CHGB (chromogranin B)
- CELF4 (CUGBP Elav-like family member 4)
- PRLHR (prolactin releasing hormone receptor)
- C14orf132 (chromosome 14 open reading frame 132)
- RAB39B (RAB39B, member RAS oncogene family)
- CPLX2 (complexin 2)
- TAGLN3 (transgelin 3)
- INA (internexin neuronal intermediate filament protein alpha)
- FAM163B (family with sequence similarity 163 member B)
- B4GAT1 (beta-1,4-glucuronyltransferase 1)
- IDS (iduronate 2-sulfatase)
- HCN1 (hyperpolarization activated cyclic nucleotide gated potassium channel 1)
- TMEM179 (transmembrane protein 179)
- TMEM130 (transmembrane protein 130)
- PHOX2A (paired like homeobox 2A)
- SEZ6L2 (seizure related 6 homolog like 2)
- CHRNA3 (cholinergic receptor nicotinic alpha 3 subunit)
- PCBP3 (poly(rC) binding protein 3)
- FRRS1L (ferric chelate reductase 1 like)
- PTPRN2 (protein tyrosine phosphatase receptor type N2)
